Organism: Xenopus tropicalis
Source: Alliance of Genome Resources disease annotations
Evidence codes: IEA electronic annotation

Associated genes (1):
- tp53 (tumor protein p53): implicated via orthology, IEA based on Tp53 (Rno)

Disease: meninges sarcoma
Identifier: DOID:7614
Synonyms: meningeal sarcoma; sarcoma of meninges
Parent terms: is a central nervous system sarcoma; is a meningioma
